charcot-marie-tooth disease type 1
Homo sapiens, Harmonizome dataset DISEASES Text-mining Gene-Disease Association Evidence Scores

OMIM mapping confirmed by DO. [SN]. (Human Disease Ontology, DOID_0050538)

Set type: disease
Association: gene-disease associations from automated text-mining of biomedical literature
Measurement: association by text-mining

Genes (18):
MPZ PMP22 EGR2 GJB1 LITAF NAB1 SULT2B1 MAG NAB2 ACKR1 KLF10 MECOM MTMR2 NEFL HTN3 MFN2 SOX10 KCNQ1
